Organism: Homo sapiens
Source: GenCC gene-disease validity submissions

Genes (2):
- KCNE1 (potassium voltage-gated channel subfamily E regulatory subunit 1): supportive (autosomal recessive, Orphanet) PMID:20301579 PMID:24093767
- KCNQ1 (potassium voltage-gated channel subfamily Q member 1): supportive (autosomal recessive, Orphanet) PMID:20301579 PMID:24093767

Disease: Jervell and Lange-Nielsen syndrome
Identifier: MONDO:0009078
